Gene set: ASAP complex
Species: Homo sapiens
Database: Enrichr library Jensen COMPARTMENTS
Set type: proteins located in a subcellular compartment
Resource: http://compartments.jensenlab.org/

Genes (62):
ACIN1 ADAMTS2 AGAP1 AMACR ANGPT2 ANPEP APCDD1 ARAP1 ARF1 ARFGAP1 ARFGAP3 ASAP1 ASAP2 ASPH AURKA BGLAP CADM1 CDSN COMP DESI2 DNPEP ENPEP EPRS1 F5 FYB1
GLRX GTPBP4 GZMH HSPA5 IBSP KLK3 KRT34 KRT5 LRRK2 MAP9 MID2 MLX MX1 NAAA NSD2 NUTF2 PCA3 PERP PIGT PLA2G2A PLK1 PNN PPEF1 PPP1R7 RAB4A
REN RNPEP RNPS1 S100A8 SAP18 SEPTIN5 SKAP2 SRSF1 TENM2 THRB TMEM200B VPS4A
